nuclear replication fork
Danio rerio, Gene Ontology annotations

The Y-shaped region of a nuclear replicating DNA molecule, resulting from the separation of the DNA strands and in which the synthesis of new strands takes place. Also includes associated protein complexes.

Identifier: GO:0043596
Parent terms: is a replication fork; part of nuclear chromosome
Child terms with annotated genes: replication fork protection complex (2); nuclear replisome (8)
Aspect: cellular component
Evidence codes: IBA biological aspect of ancestor; IEA electronic annotation; ISS sequence or structural similarity

Genes annotated directly (8):
- smarcal1 (SWI/SNF related, matrix associated, actin dependent regulator of chromatin, subfamily a-like 1): is active in, IBA
- etaa1b (ETAA1 activator of ATR kinase b): is active in, IBA
- wdhd1 (WD repeat and HMG-box DNA binding protein 1): is active in, IBA
- parp1 (poly (ADP-ribose) polymerase 1): is active in, ISS
- mus81 (MUS81 structure-specific endonuclease subunit): located in, IEA
- mms22l (MMS22-like, DNA repair protein): is active in, IBA | located in, ISS
- tonsl (tonsoku-like, DNA repair protein): is active in, IBA | located in, ISS
- carm1 (coactivator associated arginine methyltransferase 1): is active in, ISS

Further genes annotated to more specific terms (9):
- pola1 (polymerase (DNA directed), alpha 1)
- pola2 (polymerase (DNA directed), alpha 2)
- timeless (timeless circadian clock)
- pold3 (polymerase (DNA-directed), delta 3, accessory subunit)
- pold2 (polymerase (DNA directed), delta 2, regulatory subunit)
- rpa1 (replication protein A1)
- pold4 (DNA polymerase delta 4, accessory subunit)
- tipin (timeless interacting protein)
- twnk (twinkle mtDNA helicase)
